Transcription factor: ZNF714 (zinc finger protein 714)
Species: Homo sapiens
Database: DoRothEA, low-confidence levels D and E
Confidence scale: A (highest, curated) to E (lowest, predicted from motifs or co-expression)

Confidence E, positive mode of regulation (168):
ZNF85, AKAP9, SKA1, TYW5, RELCH, ZNF107, NFAT5, ARFGEF2, GEN1, ZNF675, RNMT, GINS4, ALG10, MOB1B, MMS22L, BUB1B, ZNF736, TOPBP1, POLQ, EBLN2, PKN2, ARHGAP11B, LTN1, ZNG1A, CIP2A,
MIS18BP1, ZNF431, MPHOSPH9, ZNF462, ANGEL2, MCM2, MTX3, BRCA2, KIF20B, TBC1D32, BOD1L1, SMC4, PEX1, TSSK4, ZNF326, TMEM131, ANKHD1, KIF11, ZNF708, STIL, DMXL2, HELLS, LTB4R2, WRN, SPIN4,
HEATR5B, ATAD5, FKTN, KNL1, ZNF43, ZNF292, CLASP1, DOP1A, EME1, EPG5, AP1S3, N4BP2, COX18, ZGRF1, PARP4, SPG11, IREB2, ZNF662, MRPL33, PTPN4, TET2, RAD51AP1, UFL1, ARMCX5, CENPC,
DMAC2L, TMEM161B, NHLRC3, SLC25A36, PPIP5K2, GTF2I, MTBP, RPAP2, MAB21L3, B4GALNT2, MSH5, WDR11, NBPF12, NBPF11, ZNF699, PHC3, IKZF2, TMEM168, TMEM212, CCDC122, ZCCHC4, ZNF430, PLK4, VPS52, FANCD2,
ATP10B, DYNC1LI2, KNTC1, DHX38, ATP13A4, SREK1, MED23, FAT2, ZNF440, PDE6A, EPB41L4A, FSIP2, TARBP1, MED14, TENT2, PRPF40A, GOLGA8R, NUDT12, CARF, MAPK8, CASP2, RAD50, VPS13B, MBNL3, ATG14,
SLC9A8, CHD9, THOC2, MSH2, TAB3, NCAPG2, DMXL1, TRUB1, G2E3, FBXO38, SEPSECS, FRK, RCOR3, ZNF726, RBM26, RFC3, XRCC2, ABHD18, CCDC186, SLC35E3, MYSM1, CKAP2, COX7A1, BRIP1, SLC35A3,
FANCM, LMBRD2, MKRN2OS, ARHGAP32, L2HGDH, ZMYM2, PUS7L, CD46, RASA1, LRIG2, CAMTA1, CENPE, PRR11, RREB1, BRWD3, CTNND1, STK31, RAD18
